Organism: Homo sapiens
Source: singleCellBase
Tissue: Embryoid body

Markers, PMID 32460028 (2):
- GYP3
- HBA1 (hemoglobin subunit alpha 1)

Cell type: Enterocytes, Embryoid body
Subtypes: Early enterocytes
Papers: Expression of RUNX1-ETO Rapidly Alters the Chromatin Landscape and Growth of Early Human Myeloid Precursor Cells
